Organism: Bos taurus
Source: Gene Ontology annotations
Aspect: biological process
Evidence codes: IBA biological aspect of ancestor; IEA electronic annotation; ISS sequence or structural similarity

Genes annotated directly (3):
- CD300LB (CD300 molecule-like family member b): involved in, IBA
- CD300LF (CD300 molecule like family member f): involved in, IBA
- ZC3H12A (zinc finger CCCH-type containing 12A): involved in, ISS; IEA

Further genes annotated to more specific terms (151):
PRKCE, FYB2, NOD1, TRAF3IP3, TXK, NLRP3, RELA, PLEKHA1, IFIH1, CMKLR1, FCHO1, IFNG, LAT2, EIF2B3, TRAF6, TLR8, MOG, GRB2, BAG6, CGAS, SKAP1, EIF2B2, DENND1B, RGCC, TIFA,
CD247, VAV3, TBK1, MBL2, STING1, IRAK4, ZAP70, TEC, SH2B2, CHADL, CD276, CD79A, MAPKAPK3, LOC101905403, LAT, LACC1, A0A3Q1M4A5, TLR2, MEF2C, TNFRSF21, RNF135, FYN, WNK1, GPR33, NKG2C,
RC3H1, TLR5, TLR6, IRF3, S100A14, RAB11FIP2, E1BIH3, C3AR1, TIRAP, CD274, HMGB1, CLEC7A, PTPRC, THEMIS, CD3E, BLNK, KLRC1, GATA3, MYO1G, SYK, EIF2B5, KLHL6, TLR4, RNF34, UNC93B1,
PRKD2, MS4A1, CD28, IRF5, CD8A, ABL1, ECSIT, KLRD1, C3, RNF144A, CTLA4, TLR10, TNIP2, PRKCB, MALT1, LYN, A0AAA9SGW7, MYD88, BCAR1, EIF2B1, RC3H2, NMI, PTPN22, NFAM1, BTN1A1,
LCK, TMIGD2, ALPK1, TIFAB, MAVS, RIPK2, BMX, RBCK1, LOC504295, LCP2, IRF7, NOD2, MAPKAPK2, PYCARD, NFKBIZ, CD19, DHX58, CD4, LY96, TLR9, CD14, TYROBP, NCKAP1L, EIF2B4, AKT1,
LBP, HAVCR2, DDX41, NR1H4, CD3G, PLCG2, GPLD1, TICAM1, TLR3, LAX1, INAVA, NR4A3, C5AR1, TICAM2, PRAM1, OTULIN, BLK, TLR7, LOC513869, STOML2, NLRP1, C5AR2, LOC617565, RNF31, IRAK1,
LOC100848575

GO term: immune response-activating signaling pathway
The series of molecular signals generated by a ligand binding to its receptor that lead to the activation or perpetuation of an immune response.
Identifier: GO:0002757
Synonyms: immune response-activating signal transduction
Parent terms: is a activation of immune response; is a immune response-regulating signaling pathway
Child terms with annotated genes: immune response-activating cell surface receptor signaling pathway (110); innate immune response-activating signaling pathway (73)
